Gene set: PMC2810662-gb-2009-10-11-r121-S6.XLSX-Sheet2-CEBPB CEBPB
Species: Homo sapiens
Database: Enrichr library Rummagene transcription factors
Study: PMC2810662
Set type: gene sets mined from supplementary tables of open-access papers
Resource: https://rummagene.com/

Genes (11):
- BRCA1 (BRCA1 DNA repair associated)
- E2F1 (E2F transcription factor 1)
- FOXJ3 (forkhead box J3)
- HOXA9 (homeobox A9)
- KLF10 (KLF transcription factor 10)
- KLF4 (KLF transcription factor 4)
- PPARG (peroxisome proliferator activated receptor gamma)
- PRDM1 (PR/SET domain 1)
- RARG (retinoic acid receptor gamma)
- SMAD4 (SMAD family member 4)
- SPI1 (Spi-1 proto-oncogene)
